Organism: Rattus norvegicus
Source: Gene Ontology annotations
Aspect: biological process
Evidence codes: IBA biological aspect of ancestor; IDA direct assay; IEA electronic annotation; IMP mutant phenotype; ISO sequence orthology; ISS sequence or structural similarity

Genes annotated directly (19):
- Setd2 (SET domain containing 2, histone lysine methyltransferase): involved in, IMP PMID:30746871
- Ccn3 (cellular communication network factor 3): involved in, ISS; ISO
- Ptger4 (prostaglandin E receptor 4): involved in, IDA PMID:14518568; IMP PMID:14751573; IMP PMID:17106877; IDA PMID:19233324
- Nell1 (neural EGFL like 1): involved in, IMP PMID:19493425; IBA
- Ptn (pleiotrophin): involved in, IMP PMID:9817766; IEA
- Adcy10 (adenylate cyclase 10): involved in, IMP PMID:30067871
- Oxt (oxytocin/neurophysin I prepropeptide): involved in, IDA PMID:18257653
- Sox11 (SRY-box transcription factor 11): involved in, ISS; IEA; ISO
- Runx2 (RUNX family transcription factor 2): involved in, IMP PMID:11784711
- Ptger2 (prostaglandin E receptor 2): involved in, IDA PMID:14518568; IDA PMID:19233324
- Tacr1 (tachykinin receptor 1): involved in, IMP PMID:17204323
- Tac1 (tachykinin, precursor 1): involved in, IDA PMID:17204323
- Wnt5a (Wnt family member 5A): involved in, ISO
- Ptpn11 (protein tyrosine phosphatase, non-receptor type 11): involved in, ISS; ISO
- Thrb (thyroid hormone receptor beta): involved in, IDA PMID:15647824
- Zbtb16 (zinc finger and BTB domain containing 16): involved in, ISS; IEA; ISO
- Bmpr2 (bone morphogenetic protein receptor type 2): involved in, IEA; ISO
- Bmp4 (bone morphogenetic protein 4): acts upstream of or within, IDA PMID:7911662; ISO | involved in, IMP PMID:17112416; IEA
- Pth (parathyroid hormone): involved in, IDA PMID:15758479

Genes annotated directly: acts upstream of or within, ISO (8):
Bmp2, Calca, Lrp6, Nipbl, P2rx7, Scube2, Tob2, Wnt10b

Further genes annotated to more specific terms (38):
Alox5, Slc20a2, Pkdcc, Ccn1, Gpm6b, Adgrv1, Bmp6, Acvr2b, Wnt4, Cd276, Ano6, Tfap2a, Mia3, Acvr2a, Bmpr1b, Tmem119, Fzd9, Smad3, Fbn2, Osr1, Fgfr3, Asxl2, Slc8a1, Atraid, Fam20c,
Atp2b1, Isg15, Csf1r, Tent5a, Actn3, Acvr1, Bmp7, Bmpr1a, Kl, Adrb2, Mef2c, Osr2, Pla2g4a

GO term: positive regulation of ossification
Any process that activates or increases the frequency, rate or extent of ossification, the formation of bone or of a bony substance or the conversion of fibrous tissue or of cartilage into bone or a bony substance.
Identifier: GO:0045778
Synonyms: positive regulation of bone biosynthesis; positive regulation of bone formation; up regulation of ossification; up-regulation of ossification; upregulation of ossification
Parent terms: is a regulation of ossification; is a positive regulation of multicellular organismal process
Regulates: positively regulates ossification
Child terms with annotated genes: positive regulation of bone mineralization (47)
